Gene list: PMC10042888-41467 2023 37211 MOESM9 ESM.xlsx-F6b bulkRNA Down-genesymbol Deg
Species: Homo sapiens
Database: Enrichr library Rummagene signatures
Study: PMC10042888
Set type: gene sets mined from supplementary tables of open-access papers
Resource: https://rummagene.com/

Labelled down (176):
ABCB4, ACOT4, ADGRB3, ADSS1, AGBL4, AGTR1, AK7, AKR1E2, ALDH1L1, ALDOC, ANK1, ANKRD31, APOLD1, AQP2, AQP4, ART3, ART5, ASB17, ASB4, ASPG, ASXL3, BAIAP3, BAMBI, BEND5, BMP4,
BRINP3, BTNL2, CABP1, CACNA1F, CADM4, CALCA, CAPN11, CAVIN2, CCDC158, CCSER1, CDKN1C, CES3, CFAP95, CHST9, CLDN2, CLMP, COLEC11, COX4I2, CREG2, CRP, CTF1, CTXN3, CYP2B6, CYP39A1, DACT2,
DHDH, DNALI1, DPEP1, EDN1, EML5, EMX2, ERICH5, ESRRG, FAM47A, FAM47B, FAM47C, FAM47DP, FGF11, FOLR2, FOLR3, FOXB2, GABRB1, GAL3ST3, GATA4, GCAT, GFAP, GJC2, GRHL3, GRIN2C, GSG1L2,
GSTP1, GYPA, GYPB, GYPE, HOGA1, HOXD1, HSF4, HYAL4, IL33R, IL36R, IQCM, IRX4, KANK3, KCNH8, KIF26A, KLK5, KRT33A, KRT86, LURAP1, LY6K, MAJIN, MAP1LC3B, MAP1LC3B2, MASP1, MEI4,
METTL27, MGAM2, MROH9, MSLN, NECAB1, NLRP14, NPTX1, NR2F1, NUGGC, OPRK1, OR2T2, OR2T35, OR52E5, OR52L1, OR52L2P, OR56B4, PABPC4L, PAH, PCDHB2, PDZD2, PF4, PF4V1, PHYHD1, PIK3C2G, PLAAT1,
PNCK, POU2AF3, POU4F1, PRKG2, PRR35, PRSS1, PRSS2, PRSS3, PRSS3P2, QRFPR, RAB33A, RADX, RAG1, RHOB, RIPOR3, RNF43, SCN4A, SERPINA12, SERPINB7, SGSM1, SH2D1B, SKIDA1, SLC16A11, SLC25A51, SLC25A52,
SMIM10L1, SNX31, SULT1C3, SULT1C4, TDRD1, TDRD9, TERT, TEX15, TMEM25, TMEM252, TRHDE, TRIM55, TRIM7, TSBP1, TUBB2B, UMOD, UNC5D, UPK1A, UTS2, VWC2L, ZBTB42, ZFP37, ZMYND12, ZNF471, ZNF541,
ZNF804B
